Gene list: PMC8296523-13287 2021 2498 MOESM1 ESM.docx-0-sc-RNAseq EGR1 Cell Trajectory EGR1
Species: Homo sapiens
Database: Enrichr library Rummagene transcription factors
Study: PMC8296523
Set type: gene sets mined from supplementary tables of open-access papers
Resource: https://rummagene.com/

Genes (96):
H2BC5 H2AC4 DMKN CCNH H4C2 CDCP1 NR4A1 HSPA1B KLF4 SAT1 PRSS2 H4C14 PTGS2 NPTX2 H3C15 AGAP3 SLC2A3 H2AC20 PRKG1 FLT3LG ATF3 H4C3 TMEM38B FBXO22 BTG2
H3C14 H4C8 FOSB H4C13 SLC2A14 H3C13 ARRDC3 SOCS3 DUSP1 EGR1 ZFP36 H2AC19 HSPB1 IER2 H4C6 JCHAIN ID1 DNAJB1 HSPH1 PRSS3P2 H4C4 SLC38A1 PRSS1 TAGAP H4C15
H2AC18 TMEM107 POLR3E CD69 H4C16 GPM6B H2BC13 PRSS3 H4C5 FCER1A IER5 PIGU CCNL1 H4C11 ZFAND5 JUNB CD83 CCR7 CNOT6 RNASET2 GSTM5 EGR3 BTG1 HSD17B10 JUN
MYADM COLQ HSPA1A MASTL H4C12 GSTM1 TRIB2 MAFF GSTT1 ATP6V1D NFKBIA H4C1 H3C2 ID2 PNP FOS DUSP2 PDE4B PHLDB2 H4C9 H2AC8
